# acute lymphatic leukemia

Organism: Homo sapiens
Source: Harmonizome dataset HPO Gene-Disease Associations
Set type: phenotype
Association: gene-phenotype associations by mapping disease genes to disease phenotypes
Measurement: association by data aggregation

Genes (10):
- BAX (BCL2 associated X, apoptosis regulator)
- BCR (BCR activator of RhoGEF and GTPase)
- BRCA2 (BRCA2 DNA repair associated)
- FLT3 (fms related receptor tyrosine kinase 3)
- KMT2A (lysine methyltransferase 2A)
- MYB (MYB proto-oncogene, transcription factor)
- NBN (nibrin)
- PBX1 (PBX homeobox 1)
- PIGL (phosphatidylinositol glycan anchor biosynthesis class L)
- TLX1 (T cell leukemia homeobox 1)

Link: http://compbio.charite.de/hpoweb/showterm?id=HP:0006721
